Organism: Homo sapiens
Source: ChEA3 tissue library, lung
Content: genes co-expressed with the factor in samples of this tissue

Co-expressed genes (300):
FOXD1 NT5E GREM1 LOX SH2D5 SMURF2 AC008522.1 CEACAMP9 FGF5 FLNC RP11-87N3.6 STC2 GPR176 DKK3 CAP2 FRMD6 RGMB MARCHF4 EIF2AK4 PXDN CLIP3 WNT5B EPHX4 UACA TSLIG3A
VEGFC FOXL1 E2F7 IGF2BP2 TMEM158 KIAA1549L ERCC2 PEA15 TMEM200A CORO2B FMN2 AK5 ACTN1 RAI14 SERPINB7 ITGA2 NLRP10 ASB1 SCN9A SNRPCP17 CHRM2 LOXL2 RAB3B CHEK1 NTSR1
MFGE8 BDKRB1 DRAP1 PGBD1 SYDE1 CHAC1 GJA3 SCRN1 HRAS VIM SEPTIN11 FOXC2 IKBIP CDK15 AXL EPG5 POPDC1 PSMD2 PLIN3 CARM1 EXT1 CKAP4 CALU NUDT11 TUBB6
ITGB1 SHANK1 MAP4K4 CDC42EP3 NPTX1 LARP6 KIFBP RP11-758N13.3 FN1 PRPS1 WNT5A SRM SGIP1 MMP14 HTR7 SPRED3 CFL2 MAP1A PSME3 DRP2 POPDC3 ELFN1 GABRB1 EPHB2 BDNF
RP11-1166P10.1 TRIM55 CDH6 OR4F2P KCTD4 ARSJ IGF2BP1 CBARP FST BMAL2 FOSL1 STC1 ZNF215 TPM2 GPX8 TRAM2 DBN1 IRS1 AC063976.7 NTF3 TNFRSF10D FGD1 ZNF804A CTD-2228K2.1 OSR1
NID2 P3H3 SLC38A7 AP2M1 LCE2A MEAK7 AP2A1 CPA4 ATP13A3 RANGAP1 PHLDA1 MSANTD3 PIK3R2 CLDN11 GALNT5 SLC20A1 MAGED1 RGS20 ADAM19 RIN1 RP11-100G15.7 ANO10 LINC02693 ANKRD52 TPBG
CTAG2 HERC4 PLOD3 RP11-244F12.1 NKX2-6 RP11-416L21.1 RPS24P8 RPS24P6 SMTN TRNP1 TWF1 RP1-290F12.3 RP5-1068B5.1 ELOVL4 RP11-73M18.2 RTL8C OR7E39P NRIP3 CTB-50L17.10 FKBP10 KIF7 SCARF2 USP46 OR7E43P AP1S1
EHD2 SYPL2 PCDHGC5 SUSD5 KCTD9P4 DYNC1I2 RP11-474D14.2 LYPD1 PFKFB1 CTHRC1 MARVELD1 IPO5 AC009237.17 AC009238.7 AC013461.1 MAGED4B PCDHGB5 ENTREP3 DCTN1 GNA12 HOXB6 OAF COL13A1 ITGA5 KCNMA1
PCDHGA3 CLDN22 KPNA3 ADAMTS12 MICAL2 RPSAP52 TTYH3 MYPN RP3-393P12.1 PDLIM7 RP11-17P16.2 LNPK CSDC2 ZNF469 GAS6 GARS1 KCNG1 CHPF2 EFEMP2 CFAP418 ZNF180 SMIM10 HOMER3 MAP4 DAPK3
COL1A1 SLC7A13 PARVA GNPNAT1 RRP36 SEMA3A NCKAP1 ELOVL6 C11orf24 IL12A HOXB5 PPP1R8 FNDC4 SHC1 SCN8A AF277315.13 BCAR1 LCE4A SMS EVI5L TLCD5 PPP1R18 KIRREL1 COL6A1 GYS1
TPD52L2 SLC39A13 PPM1AP1 EVA1B CERCAM BHMT DOCK7 CEP170 GNB3 CLIP2 PLBD2 LAMA1 COL6A3 IGF2BP3 FJX1 CNTNAP1 BTBD18 FZD7 RP11-100G15.10 ATP2B4 OR2S2 HMGA1 RAB23 KDELR3 FZD2
GPR37 SNX7 NME4 RP11-530A18.1 RTN4 GDF11 CCDC85B RRS1 SPATA22 PFN2 FHL2 BZW1P2 F2RL2 SLC9B1 AC027612.6 THBS1 PDCD7 POP1 DIRAS1 FSCN1 BBS7 SEC24D PCDHGB4 MED31 PLOD1

Transcription factor: HMGA2 (high mobility group AT-hook 2)
